Organism: Homo sapiens
Source: DSigDB
Evidence: kinase inhibitor profiling, Roche panel

Targets (1):
- CHEK1 (checkpoint kinase 1): Ki 6.30957 nM

Compound: Kinome_2927
